Organism: Homo sapiens
Source: Enrichr library PFOCR Pathways 2023
Set type: genes read from a pathway figure of a published paper
Resource: https://pfocr.wikipathways.org/

Genes (65):
ACTN1, ADCY9, AGA, APC, ARHGAP25, AURKA, BET1, BNIP3, CACYBP, CCL4, CEBPE, CPOX, CTSB, CTSE, CXADR, CXCL1, CXCL2, DEPDC1, DEPTOR, DNTT, DUSP10, EZR, GALC, GNAS, GRB10,
GYPA, HCAR3, HCK, HMGA2, HSDL2, IRS2, KAT2B, LMNA, LYN, MECOM, MED13, MEIS1, MME, MPO, MYBL1, MYC, NAIP, NAIP2, NOTCH2, NRIP3, OAS2, PEX3, PLCB4, PLCL2, PPP3CA,
PRKAB1, PTPN13, PURA, REPS1, SCARB2, SCML2, SDC2, SMC3, SMURF2, SOX4, TBL1X, TGIF1, WT1, YBX3, ZEB2

Gene list: PMC6023839 F5
Study: PMC6023839
